Organism: Homo sapiens
Source: Harmonizome dataset JASPAR Predicted Human Transcription Factor Targets 2025
Set type: transcription factor
Association: target gene-transcription factor associations predicted using known transcription factor binding site motifs
Measurement: association by computational motif search

Genes (2500):
H3C7 ASMTL TSPY10 OPN1MW3 SLC39A13-AS1 FAM107B MIA3 ERN1 DPEP2 MMAB WIPI1 CHMP4B ETF1 UBXN6 TMEM87B EIF4G2 RNF138 GOLGA8B JMJD6 RAD21L1 BCL11B CNOT6 RPL7 TVP23C-CDRT4 MAT2A
MRPL41 KDELR2 RPN1 MAPK3 COL1A2 TNFSF4 SRSF1 ADAMTS17 GDNF PLXNB3 PLIN3 CERS6 RBM14-RBM4 RORA LILRA4 MYO1E SOAT1 NAPSA MBLAC2 CT45A8 SLC19A1 NES FASN LRIG1 LOC124905743
CDK5RAP3 DNAH1 MX1 SLPI IFT25 LAS1L CORO2B CACTIN DBN1 TIGD2 PCBP3 PPP1R9B BOLA2B CAMK2A CDIP1 OXNAD1 TRIP12 RIN1 ADGRG3 FGFRL1 DNPH1 EME1 SUMO2 PRPS1L1 ARFGEF2
ANKFY1 GALNS COL4A4 COL4A3 LYAR ZBTB49 ATG9B DONSON CCNI MYDGF THOC3 H3C13 ZNF701 APOA4 RPS20 CORO1C NRAS LCN1 ADIPOR1 PUM1 COLEC12 SH2B3 DDX56 MAGEC3 POLR3A
CYFIP2 DOK7 GPCPD1 NXN ERAP1 POFUT2 RNF123 DCP1B SCML2 COA7 SCYGR1 CAMSAP2 SLTM PDLIM3 TRA2A EIF2D ZCCHC8 COLEC11 ASXL2 CCDC34 FASTKD4 MPP3 HIP1 PLSCR3 ZNF367
TPST1 RARB FBXO44 RNASE12 IKBKG FAM47E-STBD1 CBX6 TEX10 CRHBP CYP19A1 LSM5 AVL9 PSMD11 CRKL PKIG ZNF799 RGPD1 TMEM167B RNASEK NCAPH2 LMBR1 LRRC42 PSMG1 DESI2 AMZ2
NT5DC4 GPR3 POU2F2 HOMER1 PFDN6 SCO2 H4C15 RNF216 PLD6 TMEM210 RALGAPA1 WDR81 SCAMP5 FAM13A AREG VKORC1L1 TMOD3 CD40LG MCM7 TBX10 POLG2 SPNS1 HMBS ACOD1 TEX30
ZC3H15 ATP6V0D1 SLC30A5 VPS72 IFNAR2 MAPK6 EEF2 HOOK1 H2AC11 LIN52 LRIG3 HACL2 MZB1 IKZF2 DPH3 SORCS2 H2BK1 DSN1 PCNT PRSS48 EGFL7 SPEM2 RETN KANTR ZNF761
RHEBL1 HMGB2 LRRN2 SPG21 DELE1 TUBA3C SLC18A2 CWC25 SNX22 ZIM3 RNASEH1 USP14 RNASE3 USP18 ITGA11 KIF4A ALYREF ZP4 RALA KLHL31 GTF2F1 VPS50 TBC1D13 SIRT1 SHKBP1
MAGEA3 GLMN SH2B2 CLCF1 TUBE1 MTDH NLRP3 PFN3 CLCN7 DARS2 GEMIN5 AGAP2 WDR83OS OR8G1 RRP1B MTMR9 PDZD11 EXTL2 SLC30A7 ZNF804B FMR1NB MAP3K20 SLC2A9 RITA1 MS4A18
PGAM4 PRRT2 NAT9 MUS81 KMT5B SFXN1 ITSN2 FABP3 MAP3K2 PYGL DERL3 FLII ANKRD9 ITM2C UBA6 PEMT RPL32 TMEM169 EDF1 ALX1 SLC7A1 NGB PRTN3 ASB13 PRR23E
YIPF2 TIMM29 NOL6 CCDC187 CUTA NHERF1 DMWD CEACAM19 NIN PPT1 CAPN10 EPHB3 FAM9A SLC1A6 SLBP PHLDB3 SERPINI1 PDCD10 TPD52L3 CFAP61 TOX4 R3HDM2 TNFRSF10A MMP1 SHCBP1L
TRIM37 SLC6A12 GPR173 NDUFAB1 LRRC52 LRRC59 UMOD PRDX5 TFPT ZNF331 YTHDC1 BATF3 KIF25 CHCHD3 MYD88 IL2RB WDR17 CCM2 SAP130 TCEAL8 IL9R FOXD4L6 TRIM55 NIPAL4 LY6E
ZSWIM9 BTK RPL36A SH3GLB1 GPR155 NANOS2 PROC DDX24 IFI27L1 PARVG SYNE3 WDR13 DTD1 RNASET2 NPIPB8 GATA1 FAM114A2 MFAP3 CDC27 REM1 LZTS1 MUC17 SPDYE2B SPDYE2 ARL6IP1
USPL1 MAP6D1 CT45A7 TMEM62 CD209 AKAP8 EIF2A LY6S PRAMEF26 MCOLN3 HEPHL1 RPL15 TREX2 MMACHC MIMS2 ZNF696 TOP3A CDON SELENBP1 VSIR KRT39 KLRD1 ZNF177 ADGRG5 TXNDC11
SIX4 PTGES2 CDRT15L2 RGPD3 ZBTB45 PI4KA TELO2 KIF20B PROS1 ARL13B FAM174C MFSD12 ICAM4 ALDH3B2 NHLRC1 ZNF730 RGPD4 CABP5 DLG1 ACADM KIF21A PHF19 METTL26 FBXO7 MFSD6
PRXL2C SRGAP2 ANKS6 FAM220A SMIM10L3 FUT3 HDX PRKCSH CLEC18C TSTD1 LTN1 DEF6 MACROD2 GSTZ1 POMT2 TOM1L2 DRC3 ZNF735 HAPSTR1 RIPK2 ALPP CRB3 RNF103-CHMP3 GMNN TCIM
LAMTOR5 GPRC5C CDC7 PSMG2 SPIRE1 CCDC197 TEX261 PELP1 TMEM8B KRT10 ADRA1B IFT38 PKN3 MAP3K10 USP9Y ST3GAL6 TRIM50 FKBP6 QRICH2 FAM209B CREB3L2 GBX1 HIRIP3 MVK ZNF829
ZNF568 MED18 GDF9 CDCA7L SNN NOSTRIN COMTD1 OSBPL9 PNKD TMEM174 FOXD4L5 SEZ6L2 APLNR EPRS1 KRT27 NRXN2 ANKRD13C TCL1B PCYT1A MOGAT2 WNT6 SPTLC2 EVI5L PLCXD2 KIF15
NADK PLOD3 SLC7A8 GRK4 BPIFA2 PANX2 DUSP12 MTMR12 CNTLN UQCRC2 IFT80 NDUFA10 SRRM5 GABRA1 ARHGEF7 KIAA0408 ZIK1 SACK1C GRAMD2A BARX1 PRKACB ZNF443 TOP1MT PITRM1 IL15RA
TUG1 IMPA1 APBA1 TP53I13 ZBED6 ZC3H11A RCAN1 ZKSCAN2 ARL2BP MTHFSD MORN4 FAM90A1 SLC6A15 SLC31A2 LIMK1 RSBN1L LRP6 TEX26 LATS2 CCDC170 VWA1 ATL2 RDH5 FZR1 RANGAP1
KIAA0319L BRIX1 SLC35G4 RBL1 SLC17A9 GSX2 KLRG2 ADNP2 PBX4 SLC35B3 OST4 RAB2B ASCC3 ZNF506 ARHGEF15 SEC16A STK25 ING3 SLC5A8 DNASE1 SLX4 ESRRB TLR5 RALGDS HAGH
WNT1 AIF1L NUP210 AKR7A3 CDPF1 TCAF1 TSPYL1 SLC9A1 USP34 STK16 GLB1L BLCAP ATF5 LYL1 LDHD POLR3D HS2ST1 SELENOF SDR16C5 KLF2 CDK5 ABCB6 NPFF CHORDC1 ELL
POLR2L QPRT TENT5B LRRC37B FOXO4 AHI1 ARL17B NOL7 ANAPC7 ZNF217 FAM90A26 NUP188 DOLK ATP5F1D TRIM74 ACSBG2 SPINK2 SS18L2 CDADC1 SLC25A6 ING4 CHURC1-FNTB ZMYM5 DACT3 TFAP2E
FAM53B KLF16 DUSP5 FBLN7 RTKN2 SMAD2 DLL1 DCUN1D3 ERI2 CEACAM7 RGCC SRPX MCRIP1 TMEM269 RNFT1-DT JOSD1 NLRX1 NUP88 NCBP3 ATG16L2 UHRF1 ARRDC5 KLC4 ANXA9 DPEP3
COA8 TOR1B TNFRSF6B ZBTB17 TPRA1 IRF6 LGALS9C AURKC ZBTB20 P2RY8 RBMXL3 MACROH2A1 CATSPER2 ANXA5 SGMS2 RTN4 PMP22 DHX40 NLRP8 PUS10 VPS18 POTEF TM4SF5 RNF186 EPCAM
FIGNL2 SLC8B1 RBMY1D SSTR3 TRMT2A ROPN1 BRSK2 RPL37 ZNF687 USO1 MOB2 CRYBB1 HEYL SLC2A13 ANKRD30BL AGTRAP RAB31 GNB1L PCNX4 SNCAIP LIMCH1 PTPN23 TFDP3 KCNAB3 SHMT1
PDIA5 TTLL10 SLC67A1 VPS35 ORC6 STK31 KDM1B TPMT DAGLB BCAR1 DHDDS ELOVL1 MAN2A1 NUF2 IL17D TPTE2 MYH13 SEC22B SIRT2 ACAD9 MAP2K2 HNRNPA0 SCFD1 S100A9 FAM120A
MCHR2 UNC13A SMC4 NHS POT1 CNOT7 HAO2 MAGEB6 PRR20E JMY DMGDH MBD4 PARP3 RUFY1 NTPCR MOGS KNSTRN MEGF10 RCBTB1 NHP2 LONP1 ZFR2 CLCN3 NEK1 KCNMB3
ZNF598 NPW HIGD2A NOP16 ARPP19 LAX1 ZNF181 HARBI1 ATG13 ZDHHC5 NSUN6 ARL5B HSPH1 OCRL SIMC1 SYT13 S100P STUB1 BOD1L2 ZNF318 STX18 DCAF12 EIF4E FRMPD4 LCMT2
MAPDA PDE11A SPATA25 BPNT1 CHP2 CLPSL1 ARMCX2 CDRT15 MINDY4 ACOX1 BTC ABCA13 CNN2 VASH2 CD164 SLC38A6 TRMT5 NIPSNAP1 CTSF PLTP ANKRD33 NRROS PIGX KCND2 CNNM2
SLC35E1 KCNA2 NCOA3 CTNNA2 SAXO1 RRAGA ARHGEF19 ITPRIPL2 SCP2D1 OR5AC2 TMSB15C MTM1 METTL23 ATP9B SDHB GPD1L PYCR3 WFDC1 VPS16 NTN4 POLK FAM178B UBE2T CSNK1G2 TBL2
FAM81A TTYH1 MAP2K3 EPDR1 EMC10 ACD RRBP1 HOXA10 HOXA10-HOXA9 PRKAG1 SLC24A4 IL34 ZBTB34 ZNF883 KCNH6 GPR20 FAF1 NUDT7 BPNT2 CYLC2 RHCG MAB21L1 ZGPAT YJU2 SCARA3
LTA CLEC4C KRIT1 PARP15 KLHL13 IGFL1 TRAPPC13 SHLD3 CDHR4 DOK4 SLC40A1 DCX CFAP73 OR52B2 RABIF HOXA11 ZNF772 CCDC149 DRAP1 JMJD4 DOK2 CPSF7 SDHAF2 SNAI1 SPDL1
SYT5 LILRA6 PPM1K ASB10 RIMKLA GCC2 DXO CDC42EP1 EDC3 ALDH3B1 NUFIP2 ULK4 PNPLA4 SURF4 CAPN11 ID2 KCTD7 BLOC1S2 ZNF454 ACO1 NCBP2 NCBP2AS2 GNG4 KCNV2 CDT1
BHLHE40 OLFM1 ARL8A SDHAF4 EIF4EBP3 TSPY8 TSPY4 TSPY9 OSGIN1 INS-IGF2 INS APLP1 ACADSB IKZF5 TUBB USP40 PI15 CENPL AAMP RREB1 CDC42EP4 PRAMEF10 CERS4 BCL2L13 ZNF764
ZNF808 SIX5 SDK1 SLC28A2 MYLK4 CD247 MFSD6L HAUS7 ZIM2 PEG3 XPO4 ELAC1 SPOP TLCD5 CMSS1 TNFAIP1 IFT20 MAP3K12 RAB33B SPDYE1 KIF27 TANC2 PDGFRL XAB2 TNKS
LYG2 BPTF SMAP1 PGM1 YTHDC2 KRT23 PNMA5 FTMT ABCD1 GLT8D2 HCFC2 PAGR1 RHOT2 PRSS2 VIPR2 SLC23A3 PRSS56 RNPS1 APAF1 IKBIP MEF2A GAREM2 POU6F1 LYPD1 PACSIN2
SYTL4 SCAMP2 TLE3 MRPL13 MARVELD2 TOR1AIP1 COPS4 ELOA2 AK1 TYRO3 PRAMEF11 PARP1 CARMIL1 CCDC186 IPO13 ATP10D RPL29 MARCHF6 KIAA1191 ZDHHC9 UBR4 IRGQ STX4 SMCR8 KCNS3
ZKSCAN1 KPNB1 EHD4 IGDCC4 TAFAZZIN RPL39L DCTN5 PALB2 DCP1A MYL7 HAUS2 LRRC57 ABHD12B SRRM3 TRMT61A KIF2C DVL2 ACSM1 POLR3GL ANKRD34A UBAP2L PCED1B PPEF2 TRADD PDRG1
SVIP ADH7 GHDC UNC79 MRPL3 INPPL1 CYP51A1 CTAGE8 ATXN7L2 AKIRIN1 SOX21 RAB39A H1-8 CDH6 RGS10 PLAC8L1 OSBPL1A CCDC110 UGT2B17 MSRB3 UBN1 ZPBP2 TCFL5 EPN3 CYRIA
TNNT2 ESYT1 ZC3H10 KRTAP2-2 SYNGAP1 GPR68 HCAR1 FAM236B HINT1 PRMT6 PPP2R3C COA3 MCTS1 SHCBP1 ZC3H18 CD70 EEFSEC ATP5MG MAP3K14 PGR SFTPB DCDC2C DPF2 NOTCH2NLB HIGD1C
JAK1 RPL23A RAB34 SPON2 HNF4G CEP170B FSD1L NANP TNFAIP2 TSPAN16 BNIP3L ZZEF1 CYB5D2 GLYR1 PLA2G12A HNRNPCL4 TAGAP PCIF1 RNF168 KRT16 DPEP1 EEF1AKMT1 KLHDC3 CMC2 H2BC4
IFNL1 MICALL2 OR14L1 ZSCAN10 CX3CR1 APOBEC3H SLC7A4 SF3B1 FYB1 H2AZ1 ANAPC13 ZNF275 CAMLG UPF3B SH3GL2 DGKQ IDUA PDHA1 AKR1C3 ZNF445 ACTRT1 SHOC1 STK4 WIPF1 KLF1
LRRC37A3 VAC14 PPM1J HSPA4L SSX4B MINDY2 HCLS1 FAM229B ZFP37 PPP2R2B TMEM41B MAS1L DNMT1 IGF2 ARF3 CCDC92B C5 THAP8 WDR62 CCNYL1B SLC8A1 HR LONRF3 SOX1 CYB561
PNLDC1 WNT2 IRAG2 MAPKAP1 DMBX1 OSTC CPAP RIOK3 RAMP1 NDUFA1 RNF113A BNIP2 FAM237B CCDC25 NUP50 CARNMT1 SPATA45 CTPS1 TTLL6 FMNL1 UQCR11 OSTM1 NR2E1 OR13C9 RO60
SAAL1 ZNF736 CCDC28B HEPACAM ZDHHC18 SNX5 ITM2B BRD3 TPM3 TRPC3 NPIPA2 NRG3 FAM167B OPLAH PIP5K1A RPL36A-HNRNPH2 OGN RAB11FIP5 MYOT BPY2C RFX5 EPHX4 MESP1 SGO2 PRC1
MMP19 UBALD1 TATDN2 PRPSAP1 MUC15 ZFAND5 LRR1 AQP7 CRPPA ANKRD65 TMX4 SF3B6 SGK3 GFI1B ISY1-RAB43 VDAC2 SLC52A3 LOXHD1 UBA5 CDK10 TBPL1 GRM8 STAM PDSS1 CIMIP3
SDK2 OCSTAMP TMEM187 MAD2L1 PNKP LMAN2 LRRC14 RECQL4 TUBA1C TUBA1A PRPF38B PDXP CRIPTO3 ATN1 ANKRD42-DT PIP4K2C PHF3 NLRC5 NAXD CD302 CEP15 TSPOAP1 IQCF5 CIPC HARS1
WDFY2 SUN2 DNAL4 POU3F4 DAOA MAG KRTAP20-2 KIAA2013 SECTM1 LRIF1 SLC6A3 CAAP1 PRNP GOLIM4 TREML2 MAGOHB RLIM ZCCHC2 PPP1R1B SLC47A2 PXMP4 TESK2 FAM236C SPMAP2 OTOS
CCDC169-SOHLH2 TUBA3E TARBP1 CST5 SLC25A2 AP3M1 KCNK17 ABITRAM UBE4A ITPKA BRD4 DEFB106A MAP7D3 DCAF8 HSPB1 TK1 AFMID SOX7 CYP2E1 POLR3H ANXA8L1 RAB40C PALM2AKAP2 FHL2 MLEC
INAVA CREBBP RIN2 GAS1 PPIH JARID2 ISG20 PADI6 GPNMB ZNF830 MYNN PLCXD3 FRRS1L RGS21 PPID CPA5 HSD17B13 GPAT2 CLDN34 VSIG8 ST8SIA6 LHX9 MEP1B CNTN2 SGSM2
ARHGAP8 PACS2 STIMATE RPS2 RBM34 RBM23 MT1X CXCR6 ADORA2A MAEA CERS2 LEO1 TBC1D26 SMC1B MYL9 VPS9D1 POC1B-GALNT4 LMAN2L PRR14L DFFB CEP104 LVRN TOP2A TMEM238L ZDHHC21
PPP4R1 PPP2R1B POMGNT2 VGLL1 AFF1 DCBLD2 E2F3 SPIB LTBP3 CHID1 TCN2 SMIM10L2B GMEB1 PES1 GOLGA8T GOLGA8Q TUBGCP3 CA5B ASPNAT MOSPD1 C1QL1 SHROOM1 HEATR1 GREP1 PERM1
CSTPP1 NUMA1 LRTOMT LRRC51 FAM217A H3-4 GOLGA8H MTCH1 MYL5 ZNF12 AKR1D1 TMC6 BAHD1 PPP1R14A DGAT2L6 KLK4 ATP6V1G1 KLHL30 EPHA6 MMP21 FCRL4 PAFAH1B2 GPR119 FOXA1 GADD45GIP1
USP9X IFNA1 PIGA PUS3 EPS8L2 SPMIP1 MTCL1 MUC2 RBM11 MORC2 LMTK2 ZNF800 CARMIL2 ZNF274 SGF29 SMPD3 SLC15A4 BCL2L15 PSMD6 OSBPL8 ADSS2 BACH2 FOXR2 FAM78A VSTM2B
PWWP2A LRCH4 PROB1 COPS3 DAZ2 DAZ4 ANKRD33B PDZD8 AP1S1 MYCBP2 FAM174A ALKBH2 UBE2M ADAT1 ZNF267 PRSS51 TMEM215 GRAP2 ZNF212 SPACA5 NUP210L WDR5B NCF2 RMND1 DCPH1
GGTLC1 VTCN1 PRODH2 SMARCAD1 NBPF8 MRFAP1L1 F2R EVL ZBTB14 TMIE WDR46 POLR1A DMD P2RX6 MARCHF4 GPR88 TMEM190 REV1 SPOCK3 DNAJC22 ABCF1 DOK3 HEBP2 DYNLL1 ACAP2
VPS11 IL21 SSX2IP STAG2 SLC6A4 ZC3H3 ARSD ZBTB47 PRODH PEX11A WDR93 ELOVL5 KRT20 TSPAN18 MAP4K5 DNAJB9 THAP5 PNPLA8 DPP10 RAB10 HOXD1 USP17L7 SLC35G5 KBTBD4 IL38
RDH13 ST20-MTHFS XAGE1A TIPRL VCPKMT GATB CYP1A1 USP33 CARD16 TEX264 SLC7A11 MYL4 TEX28 TKTL1 TMEM108 FBXL3 PMIS2 NR2F1 RNF10 AP4B1 LGALS7B FOXP3 AQP6 SIGMAR1 RMP64
TRMT10A MTTP CCN6 LRRC3C CCDC83 SMIM35 CCDC42 HS1BP3 OR8K3 LHFPL1 LAPTM4A PCBP2 SLC16A10 ZNF213 FBXO43 YBX3 TLDC2 GAA TPM1 SOX3 GIPC3 WFIKKN1 ZNRF4 PLIN2 SEC63
UBE2D4 URGCP TMEM263 GGTLC3 FBXL18 DDHD1 DHX9 NEURL1B SCGN PEAR1 ALDH2 NUDT1 MRM2 DDX18 ACTRT3 TAF5 ADAMTS13 ACTC1 SEMA6A ACTL9 ACAD10 ZNF260 KRTAP29-1 HEATR6 ATP2B3
DUSP9 LHX4 ZNF550 DYM METTL3 ANKRD62 KCTD19 LRRC36 SNX29 NPIPB2 MUC6 RGS3 ZCCHC14 ADCK1 TMEM239 SLC25A30 DGCR6L P2RY10 TMEM203 NDOR1 MRPS6 CD63 TCF3 IGF2R TIPARP
OR6C74 CD80 CASZ1 N4BP3 CNDP1 TGFBI GDPD3 PTPN7 POFUT3 SLC10A6 DUSP18 TERB1 BMP2K PLEK2 TTC32 CD47 MED14 PKNOX1 UNC93B1 HECW2 DLX3 NEUROD6 ZNF14 ZNF202 TRIM49
GLYCTK SLC7A5 TEDC2 BCAS3 TEX13B IL17C SCYGR3 NEMF CD177 TAF2 GPR135 RANBP1 IL17B ZNF416 MFF CELF3 RNF19B MLLT11 SLC25A13 BAX PPM1G PHETA1 PTPRS IRF2BP1 RNF125
SLC5A11 XPNPEP1 GNG3 CENPS-CORT CDK13 MARVELD1 PRSS16 YIF1A VKORC1 SMIM19 ACCSL UBTD1 CDC42BPB FHIT RFPL3 KRTAP5-11 TEX44 AGTR1 PLEKHD1 GIT2 EME2 CCT8 SLC1A7 ENGASE SLC7A7
MRPL52 BCL2L1 BMP2 PACSIN1 FANCM CCDC158 TASOR THUMPD1 P3H4 CDKN2A PUS1 CYP4F22 DMRT1 PCSK9 PTPRN2 LOC102724652 LENG1 TNNI3 COL20A1 DUOX1 SIDT1 CREBL2 PDHB POGLUT3 GNA12
BCL2L12 INF2 ATP2A3 SEMA4F WEE2 DENND11 TMEM116 TUBGCP5 TMEM151A PRPF31 KCNJ8 SPAG9 WNT3A EDAR MLNR VPS13C KCNJ4 PCDH10 XBP1 ASAH1 BEX2 LNPK NFATC2IP ENO1 PUSL1
PHRF1 TJP1 S100G TSACC PIM3 COPS7B VAMP5 UBE2B CDKL3 KRTAP4-6 CYP3A43 SUN5 APOL2 TJP3 ASB2 METTL16 PCSK1N RPP25 AK8 LRRC49 SLC25A37 ANKRD61 NOP14 ANKLE2 ANKRD63
UBE2S KLHL28 RFPL1 TLR1 TLR6 TIMP1 GRIN2A TMEM253 EXD1 ZNF660 JAK3 IGHMBP2 MRPL21 TBXAS1 GFAP ERVFRD-1 FMO5 LENG9 ADCY8 GNPTAB SNIP1 CHIC2 ZNF226 SLC4A2 DCLK1
ZNF846 MARCHF3 OMG ZNF624 CAMKK1 OGFRL1 MAP1LC3B NPHS2 ZBED4 SCYGR6 KPTN SEPTIN6 FCGR3B STK11 GPR157 UTP4 SNAPC5 STMN1 SH3GL1 DALRD3 CD38 METTL25 FRMD4B CCDC185 APOLD1
INO80E BCAP31 STAT5B XKR6 UBR7 STON1 GON7 DEPDC7 LMF2 STON1-GTF2A1L CLIC4 GRID1 PPP6C DHX36 GLI3 COPZ2 UBE2G1 DNAJC27 PABPC1L2A TNP1 PIPOX RBM15B SYCE1 EML3 MRTO4
IP6K3 RGPD2 RBFOX3 SCYGR7 NEIL3 GPX7 CHKA HNRNPH1 RPL39 LAG3 HELQ MRPS18C MZT2B SLX1A SLX1B RETREG1 ZNF853 TSPEAR ARHGDIA PNMA8C TRPM7 YIPF3 LRRC8B PNCK GLDN
RUBCN ITIH1 KIAA1143 RAB43 EXOC8 NR1D2 NANOS1 ZAR1L RHEB THAP3 MIMS1 RNMT JMJD7 JMJD7-PLA2G4B SMDT1 VPS45 TFAM KCNH2 DGKD RHBDD3 EWSR1 UBTD2 ANKS1B OOEP MRC1
ACOX3 BRAF KLHL11 PTGS2 GPR15LG HUWE1 PHOSPHO1 ARHGAP33 CARS2 MYL6 USP51 GALNT9 PICK1 NCCRP1 MPV17 MCRIP2 RAD9A SLC13A3 TMEM216 GAK ASCC2 CELF1 RIT2 YWHAH ADAMTSL3
STIM2 KRTAP2-3 CPAMD8 JAKMIP1 SEC31A THAP9 SV2A SLC18B1 RAVER1 DIP2C PSMA6 SPMIP9 KCNC2 SPPL3 THTPA SPATA24 HID1 ZBED3 SLC17A5 FHAD1 FBRSL1 CSNK1E CSRP3 ZNF480 CSTB
EDDM3B SLC1A2 SORBS1 TONSL EGLN2 CDHR1 CNOT6L KCNT2 GLS2 LMTK1 THEMIS2 CHD9NB CEP295NL KLHL9 ITGAD IRS4 LRRC7 CHURC1 LIPT2 POLD3 ELP6 MIOS UBE2O PDE7A SPINT4
ZNF324 MYBBP1A PLB1 AP4M1 PPL BRCC3 DAPK3 CERS1 DYNLL2 TPP2 PABIR3 RAB21 HSDL1 DNAAF1 CPHXL SF3B4 NELL1 GK5 GJC3 ADGRB2 NFU1 PHB2 CDC50A SEC11C DCD
OTUD6A HERPUD1 MRPS34 SPINK9 NR1D1 RGS5 NTN3 AKAP10 IGDCC3 CCDC89 CERK EIF5A2 SUMF2 VPS54 NADK2 SPRYD4 RGS6 PITPNA NELFB EGR2 RFFL IL17REL IGFBP2 TSKS IKZF4
IFI35 ZCCHC3 ADAM10 PIGG ZNF721 KIF2A TAS2R42 BCAP29 FGF13 GOLGA6L9 TNP2 LCE7A CCDC57 RPSA2 PTPN9 TMEM229B TRIM25 ZNF768 ABHD8 ISX LRRC75B DIO3 RPAIN CRTAC1 C1QTNF6
ZNF654 SEMA4B ARHGAP9 SPRR2D CUEDC1 INTS6 PDE6G MFN2 LHFPL7 LCN12 PDE2A DCAF15 PRICKLE1 HSPA6 SLMAP ABCB7 UPRT UBL7 B4GALT4 PPP1R3B TKTL2 PIAS3 TSPAN13 EBNA1BP2 FN3K
TM9SF3 FAM181B ELP3 IL12RB2 USP48 ESYT2 NPIPB13 MED28 CNMD MIDEAS GOLGB1 ERCC6L COX5A RFTN2 FAM47A KCNK6 ZNF48 PLPP6 PPAN-P2RY11 MOSMO NOL4 ANKRD36 MORN3 TBC1D15 APLN
BET1 UBE2C ERMAP KCNK1 HDAC6 ELMOD2 FIBCD1 FAM13B CCDC74B KAT5 PLCXD1 CYP2W1 GPR152 RNF166 CTU2 NPC1 R3HDML PLXDC1 SLC36A4 PTOV1 TSSC4 PCDH20 CDV3 TTC4 DNAJC24
DCDC1 CTSZ CASP4 FOSL2 GREB1 GNG7 ESCO2 PRKAR1B PLA2G4F KCNA6 NFKBIB ANKUB1 RNF144A GRIN2B IL21R RCOR2 TAPBP MED31 VPREB1 SLC44A1 A1BG RANGRF ARSK SKIC3 CLASP2
ANO4 LTF CCT6B TMEM165 ING1 GOLGA8G HPDL B3GALT2 ERLEC1 TCHH DCAF4L2 CTU1 NPIPA8 CBR1 CCDC160 AHSG TNNI2 LYSMD3 PLEK SLC44A4 TCEAL5 POMZP3 GSTA2 CCDC175 ADGRG1
MAOB SLC60A2 RNF2 SLC25A12 METAP1D ZNF691 IFT70A MAGEB18 SCD OR10V1 SIM2 ACSL6 ZNG1E CLPS OR13C8 MSGN1 BIRC2 SPDYE13 H2BW1 KCNE2 VCP IGFBP3 TTI2 FNDC7 H2BW2
EBAG9 TDRP SCRT1 KHDC1 EFHD2 ACVR2B KCNH3 UXT KDM8 DUOX2 DUOXA2 ZNF615 PLAGL1 EIF3E EMC2 ARL4A PRPF4 CDC26 TIGD3 WDTC1 CDK20 TRIM61 RAB8A MKNK1 MOB3C
DR1 XRCC4 TMEM167A POLR1F ALDH6A1 STX2 IL17RE GAD2 RBMY1E TCERG1L NPY5R GPR143 SHROOM2 EIF3A MBTD1 RASSF4 STMN4 CTSO CNTN1 FTHL17 AEN DAND5 H2BC17 ZNF140 ASPA
NPPA CYTH4 FAM222A RND1 PTBP1 FOXD1 SIK3 NUMBL ZMAT5 RFX2 ANKRD52 PRELID1 RAB24 TANK YPEL4 KLHL40 NR4A3 SRP72 KRTAP4-11 PGLYRP4 PMPCB CSRNP2 MFAP4 UBE2L3 PHF14
GAL3ST1 ERI3 IL12A DSCAM AASS CNPY1 PDE4A ACVR2A PMS1 ORMDL1 GP9 SRBD1 TNXB CFAP54 LRRC47 PANX3 OXSM NUDT16 GMPS GBA2 SLC50A1 TRIM46 RMI1 EPOP CCNJL
SNRPE COG3 SHANK3 COPA YTHDF3 CTXN3 SLC25A51 MYO1A CCNL2 UBE4B SEC14L1 HMGCL GCNT7 GATA5 APOB ADAMTSL1 DCAF8L1 DRC11L DHRS11 FLACC1 SEMA5A ZNF880 CALU CDC20B CISH
SSBP2 THEM6 EPB42 OARD1 ARMC1 ZNF146 GOLGA2 TXNL1 WDR7 CSF3 PDLIM4 RRAGB PPIB TAF1A PASD1 WARS2 P2RY4 ATOX1 SFSWAP ZNF835 KDM6B SPDYE4 WDR6 COXFA4 MAGEA1
TAF1L HERC5 ARID1A ESRP1 VPREB3 DNAH17 RNF148 PPIP5K2 GIN1 SWSAP1 VCX2 VCX3A CTBP1 TAF7 DNAJC12 RRP9 IQCF6 TRRAP SPNS2 PAH ANHX MZF1 LDLR ALG14 OR7G1
PALS2 CLCN6 CC2D2A KRTAP19-5 SPMIP10 IGSF23 KNG1 GABPA LCE3B PET100 OR2H2 CPLANE1 TACO1 KRTAP19-3 SMIM15 CDH23 ZNF337 PYDC1 RIDA DOCK1 ALPK1 TIFA NHLH1 ATXN10 PANK4
PJA2 VCY1B SMC5 SPATA3 ICA1 ART5 MED15 AQR ZNF446 SEC24D CLEC4F RPIA EIF2AK3 CYTH1 KLHL26 SPRR2F TMEM86B SLC35E3 EIF4A1 GALR1 PTGIR SEPTIN2 SRP68 DARS1 SMURF1
PTPRCAP ACAP1 PI16 CLINT1 NME6 PIGBOS1 IDH3G PTCHD3 TRIP6 HUS1 REXO5 KRT33B NAA38 ATP8B3 OR52B4 CAMK2B HHIP NDST4 CYB5R4 GORASP2 KRTAP16-1 OR8D1 CCSER1 CCDC77 KDM5A
CAMTA1 ASB1 MBD3L5 TGM7 RESP18 SYNRG MAP2K1 TIPIN MCM3 NMT2 GPSM1 PADI1 HACE1 EYA2 ATAD1 RASA4 RASA4B PTH1R PARL NOL12 FSD2 OR2G3 TBCD TRABD2A LCT
TEX50 PLXNA1 DUXB KRT1 MAFG CCDC136 PTK6 DMRT2 PNMA6A HTR4 KANSL3 FER1L5 KLHL34 ACTBL2 SSX5 ANKRA2 HSF2BP PHF13 CLIP3 CYB5R1 GPHRA TMEM218 BSDC1 SLC35D4 ERN2
ZNF683 ZNF333 DAG1 KIF2B LORICRIN PABIR1 CYP2C18 FAM110A MTBP RELT PLEKHG2 THUMPD3 GARIN5A ZBTB7A SLC4A1AP RAP2B MIOX OR6B3 KRTAP10-8 PCK1 RALYL KHK UGGT2 ANO5 SYNE4
MID2 PPARD GUCA1ANB-GUCA1A IPO5 APOC3 ABCB8 KLKB1 SHOX RPL22 DLX2 ATRN MLF2 TSPAN4 GPX1 RAPGEF5 MAP3K9 MBOAT2 TMEM219 S100A12 FAM216B NAIP TPSAB1 MAGEA9 ZNF766 REG3A

Gene set: CREB3L1
cAMP responsive element binding protein 3-like 1. The protein encoded by this gene is normally found in the membrane of the endoplasmic reticulum (ER). However, upon stress to the ER, the encoded protein is cleaved and the released cytoplasmic transcription factor domain translocates to the nucleus. There it activates the transcription of target genes by binding to box-B elements. [provided by RefSeq, Jun 2013] (NCBI Entrez Gene Database, 90993)
Link: https://ncbi.nlm.nih.gov/gene/90993
